Organism: Mus musculus
Source: Gene Ontology annotations
Aspect: biological process
Evidence codes: IEA electronic annotation; IMP mutant phenotype; ISO sequence orthology; ISS sequence or structural similarity

Genes annotated directly (4):
- Bcl11b (B cell leukemia/lymphoma 11B): involved in, ISS; IEA; ISO
- Cxcr4 (C-X-C motif chemokine receptor 4): acts upstream of or within, IMP PMID:20847314
- Kit (Kit proto-oncogene receptor tyrosine kinase): acts upstream of or within, IMP PMID:20847314
- Mtch2 (mitochondrial carrier 2): acts upstream of or within, IMP PMID:26219591

Further genes annotated to more specific terms (5):
- Enpp1 (ectonucleotide pyrophosphatase/phosphodiesterase 1)
- Ext1 (exostosin glycosyltransferase 1)
- Gas6 (growth arrest specific 6)
- Jam2 (junction adhesion molecule 2)
- Jam3 (junction adhesion molecule 3)

GO term: hematopoietic stem cell migration
The orderly movement of a hematopoietic stem cell from one site to another. A hematopoietic stem cell is a cell from which all cells of the lymphoid and myeloid lineages develop, including blood cells and cells of the immune system.
Identifier: GO:0035701
Synonyms: hemopoietic stem cell migration
Parent terms: is a cell migration
Child terms with annotated genes: hematopoietic stem cell migration to bone marrow (5)
